topical
Homo sapiens, Harmonizome dataset GeneRIF Biological Term Annotations

Set type: biological term
Association: gene-biological term associations from literature-supported statements describing functions of genes
Measurement: association by literature curation

Genes (33):
IRS1 SCG2 HSD17B8 ADRB2 LACRT HBA1 CD40LG VEGFA CCL11 SULT1A1 PTGS1 MYC TNF FGF2 HSD17B2 CD40 CYP1B1 GPER1 IL5 BMP7 GREB1 BCL2 BMP4 CRP FOS
SULT1E1 CNNM4 TRPM8 MAP2K1 PTGER4 BMP2 CAMP HSD17B4
